ATPase-coupled calcium ion transmembrane transporter activity involved in regulation of presynaptic cytosolic calcium levels
Homo sapiens, SynGO

GO term: GO:1905056

Annotated genes (1):
- ATP2B3 (ATPase plasma membrane Ca2+ transporting 3): PMID 18029012 (nonneuron, optical, overexpression)
